PMC4522657-srep12728-s1.pdf-1-FLT1 FLT1
Homo sapiens, Enrichr library Rummagene kinases

Study: PMC4522657
Set type: gene sets mined from supplementary tables of open-access papers
Resource: https://rummagene.com/

Genes (20):
- SYK (spleen associated tyrosine kinase)
- TYK2 (tyrosine kinase 2)
- PTK2B (protein tyrosine kinase 2 beta)
- NTRK1 (neurotrophic receptor tyrosine kinase 1)
- AKT1 (AKT serine/threonine kinase 1)
- FRK (fyn related Src family tyrosine kinase)
- INSR (insulin receptor)
- FLT4 (fms related receptor tyrosine kinase 4)
- LCK (LCK proto-oncogene, Src family tyrosine kinase)
- ERBB4 (erb-b2 receptor tyrosine kinase 4)
- AKT3 (AKT serine/threonine kinase 3)
- TEK (TEK receptor tyrosine kinase)
- SRC (SRC proto-oncogene, non-receptor tyrosine kinase)
- MST1R (macrophage stimulating 1 receptor)
- JAK2 (Janus kinase 2)
- ITK (IL2 inducible T cell kinase)
- MERTK (MER proto-oncogene, tyrosine kinase)
- HCK (HCK proto-oncogene, Src family tyrosine kinase)
- NTRK3 (neurotrophic receptor tyrosine kinase 3)
- KDR (kinase insert domain receptor)
